Organism: Dictyostelium discoideum
Source: Gene Ontology annotations
Aspect: molecular function
Evidence codes: IBA biological aspect of ancestor

Genes annotated directly: enables, IBA (6):
- DDB_G0285449 (hypothetical protein)
- DDB_G0273729 (hypothetical protein)
- DDB_G0273199 (hypothetical protein)
- mkpA (MAP kinase phosphatase)
- DDB_G0292880 (hypothetical protein)
- DDB_G0277071 (hypothetical protein)

GO term: MAP kinase tyrosine/serine/threonine phosphatase activity
Catalysis of the reaction: MAP kinase serine/threonine/tyrosine phosphate + H2O = MAP kinase serine/threonine/tyrosine + phosphate.
Identifier: GO:0017017
Synonyms: dual-specificity MAP kinase phosphatase activity
Parent terms: is a protein tyrosine/serine/threonine phosphatase activity; is a MAP kinase phosphatase activity
